GO term: negative regulation of synaptic vesicle exocytosis
Species: Drosophila melanogaster
Database: Gene Ontology annotations
Description: Any process that stops, prevents or reduces the frequency, rate or extent of synaptic vesicle exocytosis.
Identifier: GO:2000301
Parent terms: is a negative regulation of regulated secretory pathway; is a regulation of synaptic vesicle exocytosis
Regulates: negatively regulates synaptic vesicle exocytosis
Child terms with annotated genes: negative regulation of synaptic vesicle fusion to presynaptic active zone membrane (1)
Aspect: biological process
Evidence codes: IBA biological aspect of ancestor; IDA direct assay

Genes annotated directly (2):
- NFAT (NFAT nuclear factor): involved in, IDA PMID:21185939
- Rap1 (Rap1 GTPase): involved in, IBA

Further genes annotated to more specific terms (1):
GABA-B-R2
